Organism: Caenorhabditis elegans
Source: Alliance of Genome Resources disease annotations
Evidence codes: IEA electronic annotation

Associated genes (1):
- tax-2 (Cyclic nucleotide-binding domain-containing protein): implicated via orthology, IEA based on CNGB3 (Hsa), Cngb3 (Mmu)

Disease: achromatopsia 3
An achromatopsia that has material basis in homozygous or compound heterozygous mutation in the CNGB3 gene on chromosome 8q2.
Identifier: DOID:0110008
Synonyms: ACHM1; ACHM 3; ACHM3; Achromatopsia (cone degeneration, hemeralopia); Achromatopsia with myopia; CNGB3-RELATED DISORDER
Parent terms: is a autosomal recessive disease; is a achromatopsia
